Organism: Mus musculus
Source: miEAA, GO Annotations indirect mature

microRNAs (38):
- mmu-miR-29b-2-5p
- mmu-miR-130b-3p
- mmu-miR-466k
- mmu-miR-301b-3p
- mmu-miR-425-5p
- mmu-miR-467e-5p
- mmu-miR-669m-5p
- mmu-miR-15a-5p
- mmu-miR-467h
- mmu-miR-196a-5p
- mmu-let-7b-5p
- mmu-miR-340-5p
- mmu-miR-466h-5p
- mmu-miR-466f-5p
- mmu-miR-122-5p
- mmu-miR-374c-5p
- mmu-miR-196b-5p
- mmu-miR-466i-5p
- mmu-miR-29b-3p
- mmu-miR-466n-5p
- mmu-miR-466f
- mmu-miR-297a-5p
- mmu-miR-466m-5p
- mmu-miR-511-3p
- mmu-miR-344d-3p
- mmu-miR-344e-3p
- mmu-miR-677-5p
- mmu-miR-410-3p
- mmu-miR-541-5p
- mmu-miR-374b-5p
- mmu-miR-9-5p
- mmu-miR-466l-5p
- mmu-miR-466j
- mmu-miR-181b-5p
- mmu-miR-324-3p
- mmu-miR-466d-5p
- mmu-miR-140-5p
- mmu-miR-369-3p

microRNA set: transforming growth factor beta ligand-receptor complex (GO:0070021)
